GO term: MHC class II protein complex assembly
Species: Canis lupus familiaris
Database: Gene Ontology annotations
Description: The aggregation, arrangement and bonding together of a set of components to form an MHC class II protein complex.
Identifier: GO:0002399
Parent terms: is a MHC protein complex assembly
Child terms with annotated genes: peptide antigen assembly with MHC class II protein complex (14)
Aspect: biological process
Evidence codes: IEA electronic annotation

Genes annotated directly (1):
- HLA-DMB: involved in, IEA

Further genes annotated to more specific terms (13):
- A0A8I3PTF6
- DLA-DQA1 (major histocompatibility complex, class II, DQ alpha 1)
- A0A8I3P6S7
- B2M (beta-2-microglobulin)
- A0A8I3P4A1
- A0A8I3Q620
- HLA-DQB2
- HLA-DMA
- A0A8I3PB96
- A0A8I3QCF9
- HLA-DOA
- DLA-DRB1 (MHC class II DLA DRB1 beta chain)
- A0A8I3QZI7
